Relations of Homo sapiens MED14 in MSigDB transcription factor motif sets, through Pathway Commons

MED14 has its expression controlled by EGR2; ELK1; ETS2; SP1.